Organism: Homo sapiens
Source: Enrichr library Rummagene kinases
Set type: gene sets mined from supplementary tables of open-access papers
Resource: https://rummagene.com/

Genes (400):
GLMN, CD93, IDO1, TRAPPC6A, JUNB, COL4A1, ART3, ISG15, AMFR, BTBD8, CSPG4, APOBEC3B, COL6A3, SMARCA1, FOXN2, RBP1, PON2, CA3, IFNGR2, PLOD1, SLPI, PUM1, SPCS2, MEST, PLCG2,
CTAGE4, PCNT, RAP2A, USP2, CKMT2, RMND5A, LILRA4, FABP4, TUSC3, PDGFRB, PGK1, RPL3L, ACTR3, IFIT1, INSIG1, CASP3, HK2, CHP1, IQGAP2, ITGAM, CHST1, CXCL9, MYBPH, CNBP, UCHL1,
ISCA1, HDGF, RCN1, CLDN5, DACH1, ENO1, IMPDH2, LUZP1, LILRA6, OLFML2B, LAMC1, SERBP1, NID2, SERINC5, LAMB1, SRSF5, CTAGE8, HSPB6, NT5C2, SOCS2, LASP1, CTAGE6, MLLT11, HMGCL, FPR2,
BLM, ALOX5AP, PRKAA2, CBX7, POLR2E, IRAK1, IFIT3, UBR2, CDH5, FHIT, UBQLN2, ECPAS, COL1A2, MTCL1, ADA, NNT, LILRB5, POLD4, NOTCH3, TGFB2, E2F3, CSK, CD151, PTTG1IP, PLAU,
PANX1, HSPG2, RCAN1, IGFBP7, BBS4, N4BP2L1, CTNNBIP1, QPCT, ESM1, PPP1R3D, BOLA2B, TRAF5, SEPTIN4, UNG, SSX2IP, ZFP36, HIF1A, COL4A2, GALNS, TNC, TNFSF10, CDV3, SLC25A5, SLC39A14, CRY1,
RIPOR2, CBR1, EPB42, LST1, LILRA1, IGFBP3, CTAGE15, WEE1, FGL2, COL15A1, SEC24D, ZNF76, TRIL, FMOD, FAT1, PVALB, LILRA2, CEP104, CPS1, ITPRID2, MKLN1, THY1, CTAGE1, STAT6, PDE4B,
SIK2, FBXL7, HIBCH, PRUNE2, DHRS3, LANCL1, LILRB2, HSPB1, COL5A2, UCP2, BOLA2, DNMT1, PINK1, TRAK2, DNAJB9, TJP2, ARL4C, ITPKB, COL1A1, MYOZ2, FBXO21, TBC1D9, PLOD2, LMOD1, H2BC5,
SH2B3, HMGCR, LBP, PCDH17, FPR3, DENND5A, PKP1, VSTM4, CRTAP, TSC22D1, H6PD, IGF1, ACTN3, PPP1R16B, ASB9, KIF1B, KL, PPP1R7, SYT11, RAI14, SGCG, P2RX5, CAMK2A, PRKAR2B, MYH3,
CCL3L3, LIMS1, ITGAE, GDPD5, CCL3, IQGAP1, STAT4, APOBEC3D, SGTA, PKP2, LDB2, SOX15, HSPB2, ZNF274, BPHL, DIMT1, CAV2, CAPN6, C3AR1, ODF2, CSF2RB, COL18A1, SRSF7, HDDC2, PICK1,
RNASE6, TKT, MFHAS1, CTAGE9, TRPC6, BID, RAB31, OAS2, OLFM4, ASTN1, SERPINH1, ARHGEF9, H2BC13, TNFRSF25, CTSS, USP10, APOBEC3H, AKAP3, CCL18, GUCY1A2, PIM1, PRDM1, CILP, DDN, ICAM2,
ODC1, APOBEC3F, ANXA7, TGFB1I1, EMP3, GEM, ITGB3BP, EMP1, LPP, SASH1, ACTN2, NQO1, ANKRD12, ITGB2, APOBEC3G, PEG10, PITPNM1, RGL1, TNFAIP3, PON3, LAMA4, TRAK1, ETS1, CHN1, ARHGDIB,
DEGS1, EIF4E, LYPLA1, CASP1, PEA15, CCL8, ARF6, PTGDS, HSD11B1, ENPP2, G3BP2, OCRL, PDE4DIP, GNG11, FGF9, PFN1, TIE1, WIPF1, CAV3, PABPC3, IGSF6, FOXO3, POU3F2, PPIA, TGFB3,
PLIN2, UAP1, APOE, TPR, IFI27, RPN2, NAMPT, WNK1, MYH9, AOC3, SRP54, VLDLR, COL6A1, CAP1, WARS1, RASGRP2, VASH1, TUFM, PCDH8, ZFP37, FSCN1, KPNA2, TLR5, ARPC1B, LAMA3,
THBS4, TFRC, CLCN5, LILRA3, SERPINI1, ZC3H3, NUDC, EFNA1, PRKAB2, EFEMP2, MYO10, OTUD4, MIA2, TOB2, LILRB1, FGR, EEF2, TNPO3, COL3A1, ABCG1, HMG20B, RRAS2, ARF3, GREM1, IFIT1B,
PIGB, IFI27L1, MAP4K4, NFE2L2, IFI44, DIAPH2, CD14, POLR2C, ARIH1, MSTN, VIM, IFI27L2, YPEL1, HLA-DMB, KAZALD1, MYF6, MGP, HOXB3, PTPRE, BGN, PPARA, NDUFAB1, NID1, YWHAB, EXOSC10,
RUFY3, PXDN, CALU, CXCL10, FCER1G, DZIP3, LIPT1, SPARC, PECAM1, CCL5, PRCP, SV2B, ANXA4, IL3RA, PDHA1, ZBTB16, IGFBP2, EN2, PABPC1, PPIP5K2, EMP2, CCL3L1, RNF6, ALPK3, HHEX

Set: PMC8200445-JCSM-12-629-s001.xlsx-RRHO - Y RET Vs O RET-Gene Symbol RET
Study: PMC8200445
